Organism: Mus musculus
Source: Mouse Genome Informatics, Mammalian Phenotype annotations of single-gene genotypes

Genes whose perturbation gives this phenotype (2):
- Pax1 (paired box 1): Pax1<un-ex>/Pax1<un-ex> PMID:7875377
- Uncx (UNC homeobox): Uncx<tm1Akis>/Uncx<tm1Akis> PMID:10804169

Phenotype: absent vertebral transverse processes
loss of the bony protrusions on either side of the arch of a vertebrae at the point where the lamina joins the pedicle, between the superior and inferior articular processes; muscles and ligaments attach to these processes
Identifier: MP:0000139
Synonyms: absence of transverse processes
Parent terms: is a abnormal vertebral transverse process morphology
